abnormal mammary gland myoepithelium physiology
Mus musculus, Mouse Genome Informatics, Mammalian Phenotype annotations of single-gene genotypes

any functional anomaly of the outer cell layer of the mammary gland epithelium bilayer which is located basal to the luminal (secretory) cells and adjacent to the basement membrane; basal cells (aka myoepithelial cells or MECs) are specialized epithelial cells that express smooth muscle-specific contractile and cytoskeletal properties; during lactation, MECs contract in response to oxytocin to generate the contractile force required for milk ejection; MECs are involved in all developmental stages of mammary gland morphogenesis, modulating proliferation and differentiation of luminal cells; they take part in the formation of extracellular matrix, synthesizing its components and secreting proteinases and their inhibitors; in addition, MECs are regarded as natural cancer suppressors: they secrete suppressor proteins limiting cancer growth, invasiveness, and neoangiogenesis; MECs are markedly resistant to malignant transformation and they are able to suppress the transformation of neighboring luminal cells

Identifier: MP:0013779
Synonyms: abnormal mammary epithelium basal cell layer physiology; abnormal mammary epithelium basal cell physiology; abnormal mammary MEC physiology; abnormal mammary myoepithelial cell physiology; abnormal mammary myoepithelium physiology
Parent terms: is a abnormal mammary gland epithelium physiology

Genes whose perturbation gives this phenotype (1):
- Mrtfa (myocardin related transcription factor A): Mrtfa<tm1Swm>/Mrtfa<tm1Swm> PMID:16847333; Mrtfa<tm1Eno>/Mrtfa<tm1Eno> PMID:16847332
